Organism: Homo sapiens
Source: miEAA, miRTarBase mature

microRNAs (28):
- hsa-miR-106a-3p
- hsa-miR-122-5p
- hsa-miR-1245b-3p
- hsa-miR-130a-3p
- hsa-miR-130b-3p
- hsa-miR-212-5p
- hsa-miR-24-3p
- hsa-miR-301a-3p
- hsa-miR-301b-3p
- hsa-miR-3135b
- hsa-miR-3652
- hsa-miR-3655
- hsa-miR-3666
- hsa-miR-4284
- hsa-miR-4295
- hsa-miR-4330
- hsa-miR-4430
- hsa-miR-4454
- hsa-miR-454-3p
- hsa-miR-4707-3p
- hsa-miR-4757-5p
- hsa-miR-500b-3p
- hsa-miR-504-3p
- hsa-miR-578
- hsa-miR-6744-3p
- hsa-miR-6878-3p
- hsa-miR-6879-3p
- hsa-miR-7158-5p

microRNA set: ARL17B
